microRNA set: GO0004415 hyalurononglucosaminidase activity
Species: Mus musculus
Database: miEAA, miRWalk GO mature

microRNAs (1):
mmu-miR-324-3p
